# MEGF6

Organism: Homo sapiens
Source: miEAA, NPInter mature

microRNAs (10):
- hsa-miR-149-3p
- hsa-miR-193b-3p
- hsa-miR-296-3p
- hsa-miR-29a-3p
- hsa-miR-29b-2-5p
- hsa-miR-29c-3p
- hsa-miR-3184-3p
- hsa-miR-328-3p
- hsa-miR-423-5p
- hsa-miR-663b
